Disease: cellulitis
Species: Rattus norvegicus
Database: Rat Genome Database disease ontology annotations
Description: A skin disease where there is a diffuse infection of connective tissue with severe inflammation of dermal and subcutaneous layers of the skin. Cellulitis can be caused by normal skin flora or by exogenous bacteria, and often occurs where the skin has previously been broken: cracks in the skin, cuts, blisters, burns, insect bites, surgical wounds, or sites of intravenous catheter insertion.
Identifier: DOID:3488
Synonyms: phlegmon
Parent terms: is a connective tissue disease; is a Infectious Skin Diseases; is a Suppuration
Child terms with annotated genes: paracoccidioidomycosis (13)
Evidence codes: ISO sequence orthology

Genes annotated directly (8):
- Unc80 (unc-80 subunit of NALCN channel complex): ISO from ClinVar
- Slc38a8 (solute carrier family 38, member 8): ISO from ClinVar PMID:25741868
- Gjb2 (gap junction protein, beta 2): ISO from CTD PMID:16172043
- Nhej1 (nonhomologous end-joining factor 1): ISO from ClinVar PMID:28492532
- Ildr1 (immunoglobulin-like domain containing receptor 1): ISO from ClinVar PMID:24033266
- Ryr1 (ryanodine receptor 1): ISO from ClinVar PMID:25741868
- Mme (membrane metallo-endopeptidase): ISO from ClinVar PMID:25741868
- Diaph1 (diaphanous-related formin 1): ISO from ClinVar

Further genes annotated to more specific terms (13):
- Mmp9 (matrix metallopeptidase 9)
- Cfb (complement factor B)
- Il1rl1 (interleukin 1 receptor-like 1)
- Cd28 (Cd28 molecule)
- Il18 (interleukin 18)
- Ccr5 (C-C motif chemokine receptor 5)
- Mmp2 (matrix metallopeptidase 2)
- Il33 (interleukin 33)
- Il1b (interleukin 1 beta)
- RT1-Db1 (RT1 class II, locus Db1)
- Icam1 (intercellular adhesion molecule 1)
- Ido1 (indoleamine 2,3-dioxygenase 1)
- Tnf (tumor necrosis factor)
